Organism: Homo sapiens
Source: Human Phenotype Ontology gene annotations

Genes with this phenotype in their diseases (12):
- DLK1 (delta like non-canonical Notch ligand 1): Kagami-Ogata syndrome due to paternal uniparental disomy of chromosome 14 (ORPHA:96334, frequent)
- MAU2 (MAU2 sister chromatid cohesion factor): Cornelia de Lange syndrome 7 (OMIM:621570, 1/1)
- CREBBP (CREB binding lysine acetyltransferase): Rubinstein-Taybi syndrome due to CREBBP mutations (OMIM:180849, 1/1)
- IARS2 (isoleucyl-tRNA synthetase 2, mitochondrial): Leigh syndrome (ORPHA:506, very rare)
- EP300 (EP300 lysine acetyltransferase): Rubinstein-Taybi syndrome due to CREBBP mutations (OMIM:180849, 1/1)
- PRMT7 (protein arginine methyltransferase 7): short stature-brachydactyly-obesity-global developmental delay syndrome (OMIM:617157, 1/1)
- RTL1 (retrotransposon Gag like 1): Kagami-Ogata syndrome due to paternal uniparental disomy of chromosome 14 (ORPHA:96334, frequent)
- SLC25A12 (solute carrier family 25 member 12): developmental and epileptic encephalopathy, 39 (OMIM:612949, 1/2)
- CKAP2L (cytoskeleton associated protein 2L): Filippi syndrome (OMIM:272440)
- MEG3 (maternally expressed 3): Kagami-Ogata syndrome due to paternal uniparental disomy of chromosome 14 (ORPHA:96334, frequent)
- FLNA (filamin A): Melnick-Needles syndrome (OMIM:309350)
- TASP1 (taspase 1): Suleiman-El-Hattab syndrome (OMIM:618950, 3/4)

Phenotype: Frontal hirsutism
Excessive amount of hair growth on forehead.
Identifier: HP:0011335
Synonyms: Hairy forehead; Hirsute forehead
Parent terms: is a Abnormal forehead morphology; is a Facial hirsutism
